Curated Gene Ontology annotations of one organism
Evidence codes: ISS sequence or structural similarity

host cell cytoplasm (cellular component, GO:0030430)
- PA (Protein PA-X): located in, ISS

host cell nucleus (cellular component, GO:0042025)
- PA: located in, ISS

Organism: Influenza A virus (A/Ck/HK/96.1/02 (H5N1))
